Organism: Saccharomyces cerevisiae S288C
Source: Gene Ontology annotations
Aspect: molecular function
Evidence codes: IMP mutant phenotype; IPI physical interaction

Genes annotated directly (1):
- SCS2 (phosphatidylinositol-binding protein SCS2): enables, IMP PMID:12727870; IPI with OPI1 (has input OPI1) PMID:12727870

GO term: FFAT motif binding
Binding to a FFAT motif, a short motif containing diphenylalanine in an acidic tract that targets proteins to the cytosolic surface of the ER and to the nuclear membrane by binding directly to members of the VAP (VAMP-associated protein) protein family.
Identifier: GO:0033149
Parent terms: is a protein domain specific binding
